# Generalized amyotrophy

Organism: Homo sapiens
Source: Human Phenotype Ontology gene annotations

Generalized (diffuse, unlocalized) amyotrophy (muscle atrophy) affecting multiple muscles.

Genes with this phenotype in their diseases (78):
- LMNB2 (lamin B2): progressive myoclonic epilepsy type 9 (OMIM:616540, 1/2)
- BAG3 (BAG cochaperone 3): myofibrillar myopathy 6 (OMIM:612954)
- TCF4 (transcription factor 4): Primary sclerosing cholangitis (ORPHA:171, occasional)
- HNRNPA2B1 (heterogeneous nuclear ribonucleoprotein A2/B1): Inclusion body myopathy with Paget disease of bone and frontotemporal dementia (ORPHA:52430, occasional)
- DNA2 (DNA replication helicase/nuclease 2): mitochondrial DNA deletion syndrome with progressive myopathy (OMIM:615156, 1/4)
- SCN4A (sodium voltage-gated channel alpha subunit 4): congenital myopathy 22A, classic (OMIM:620351, 5/5); congenital myopathy 22B (OMIM:620369, 4/10)
- WARS2 (tryptophanyl tRNA synthetase 2, mitochondrial): neurodevelopmental disorder, mitochondrial, with abnormal movements and lactic acidosis, with or without seizures (OMIM:617710, 1/1); WARS2-related combined oxidative phosphorylation defect (ORPHA:572798, frequent)
- SPTLC1 (serine palmitoyltransferase long chain base subunit 1): amyotrophic lateral sclerosis 27, juvenile (OMIM:620285, 3/3)
- LMNA (lamin A/C): Emery-Dreifuss muscular dystrophy 2, autosomal dominant (OMIM:181350, 3/41); Emery-Dreifuss muscular dystrophy 3, autosomal recessive (OMIM:616516, 1/1); congenital muscular dystrophy due to LMNA mutation (OMIM:613205, 1/5)
- TWNK (twinkle mtDNA helicase): sensory ataxic neuropathy, dysarthria, and ophthalmoparesis (OMIM:607459, 2/7)
- MYOD1 (myogenic differentiation 1): Fetal akinesia deformation sequence (ORPHA:994, frequent)
- GLDN (gliomedin): Fetal akinesia deformation sequence (ORPHA:994, frequent)
- PIGA (phosphatidylinositol glycan anchor biosynthesis class A): multiple congenital anomalies-hypotonia-seizures syndrome 2 (OMIM:300868, 1/1); NEURODEVELOPMENTAL DISORDER WITH EPILEPSY AND HEMOCHROMATOSIS (OMIM:301072, 2/6)
- NDE1 (nudE neurodevelopment protein 1): NDE1-related microhydranencephaly (OMIM:605013, 2/2)
- DNAJC19 (DnaJ heat shock protein family (Hsp40) member C19): Dilated cardiomyopathy with ataxia (ORPHA:66634, very rare)
- SPEG (striated muscle enriched protein kinase): Autosomal recessive centronuclear myopathy (ORPHA:169186, frequent)
- SLC18A3 (solute carrier family 18 member A3): Fetal akinesia deformation sequence (ORPHA:994, frequent)
- ACADSB (acyl-CoA dehydrogenase short/branched chain): 2-methylbutyryl-CoA dehydrogenase deficiency (OMIM:610006, 1/1)
- OGDH (oxoglutarate dehydrogenase): oxoglutaricaciduria (OMIM:203740, 1/2)
- COL12A1 (collagen type XII alpha 1 chain): Ullrich congenital muscular dystrophy (ORPHA:75840, frequent); Bethlem muscular dystrophy (ORPHA:610, occasional)
- BORCS8 (BLOC-1 related complex subunit 8): neurodegeneration, infantile-onset, with optic atrophy and brain abnormalities (OMIM:620987, 4/4)
- RYR1 (ryanodine receptor 1): Autosomal recessive centronuclear myopathy (ORPHA:169186, frequent)
- TBK1 (TANK binding kinase 1): Frontotemporal dementia with motor neuron disease (ORPHA:275872, frequent)
- C2orf69 (chromosome 2 open reading frame 69): combined oxidative phosphorylation deficiency 53 (OMIM:619423, 8/8)
- TPM3 (tropomyosin 3): Cap myopathy (ORPHA:171881, occasional)
- UNC45B (unc-45 myosin chaperone B): myofibrillar myopathy 11 (OMIM:619178, 1/10)
- COL6A2 (collagen type VI alpha 2 chain): Ullrich congenital muscular dystrophy (ORPHA:75840, frequent); Bethlem muscular dystrophy (ORPHA:610, occasional)
- TRIP4 (thyroid hormone receptor interactor 4): spinal muscular atrophy with congenital bone fractures 1 (OMIM:616866)
- MPV17 (mitochondrial inner membrane protein MPV17): mitochondrial DNA depletion syndrome 6 (hepatocerebral type) (OMIM:256810, 1/1)
- TTN (titin): Autosomal recessive centronuclear myopathy (ORPHA:169186, frequent); Classic multiminicore myopathy (ORPHA:324604, frequent)
- LAMP2 (lysosome associated membrane protein 2): Danon disease (OMIM:300257)
- MST1 (macrophage stimulating 1): Primary sclerosing cholangitis (ORPHA:171, occasional)
- MAGEL2 (MAGE family member L2): Fetal akinesia deformation sequence (ORPHA:994, frequent)
- KIF21A (kinesin family member 21A): Fetal akinesia deformation sequence (ORPHA:994, frequent)
- YARS2 (tyrosyl-tRNA synthetase 2): myopathy, lactic acidosis, and sideroblastic anemia 2 (OMIM:613561)
- SPTBN4 (spectrin beta, non-erythrocytic 4): neurodevelopmental disorder with hypotonia, neuropathy, and deafness (OMIM:617519, 5/6)
- DALRD3 (DALR anticodon binding domain containing 3): developmental and epileptic encephalopathy, 86 (OMIM:618910, 2/2)
- ALDH18A1 (aldehyde dehydrogenase 18 family member A1): hereditary spastic paraplegia 9A (OMIM:601162)
- VAMP1 (vesicle associated membrane protein 1): myasthenic syndrome, congenital, 25, presynaptic (OMIM:618323, 1/1); Autosomal dominant spastic ataxia type 1 (ORPHA:251282)
- GPR35 (G protein-coupled receptor 35): Primary sclerosing cholangitis (ORPHA:171, occasional)
- MUSK (muscle associated receptor tyrosine kinase): Fetal akinesia deformation sequence (ORPHA:994, frequent); fetal akinesia deformation sequence 1 (OMIM:208150)
- VCP (valosin containing protein): inclusion body myopathy with Paget disease of bone and frontotemporal dementia type 1 (OMIM:167320, 1/1); Frontotemporal dementia with motor neuron disease (ORPHA:275872, frequent); Inclusion body myopathy with Paget disease of bone and frontotemporal dementia (ORPHA:52430, occasional)
- INPP4A (inositol polyphosphate-4-phosphatase type I A): neurodevelopmental disorder with growth impairment, quadriparesis, and poor or absent speech (OMIM:621354, 2/2)
- NAGA (alpha-N-acetylgalactosaminidase): alpha-N-acetylgalactosaminidase deficiency type 1 (OMIM:609241); Alpha-N-acetylgalactosaminidase deficiency type 1 (ORPHA:79279, very frequent)
- RBM28 (RNA binding motif protein 28): ANE syndrome (ORPHA:157954, occasional)
- SLC16A2 (solute carrier family 16 member 2): Allan-Herndon-Dudley syndrome (OMIM:300523)
- TK2 (thymidine kinase 2): mitochondrial DNA depletion syndrome, myopathic form (OMIM:609560)
- FUS (FUS DNA/RNA binding protein): Frontotemporal dementia with motor neuron disease (ORPHA:275872, frequent)
- RNF170 (ring finger protein 170): spastic paraplegia 85, autosomal recessive (OMIM:619686, 1/9)
- HNRNPA1 (heterogeneous nuclear ribonucleoprotein A1): Inclusion body myopathy with Paget disease of bone and frontotemporal dementia (ORPHA:52430, occasional)
- BIN1 (bridging integrator 1): Autosomal recessive centronuclear myopathy (ORPHA:169186, frequent); myopathy, centronuclear, 2 (OMIM:255200)
- COL6A1 (collagen type VI alpha 1 chain): Ullrich congenital muscular dystrophy 1A (OMIM:254090); Ullrich congenital muscular dystrophy (ORPHA:75840, frequent); Bethlem muscular dystrophy (ORPHA:610, occasional)
- NOTCH2NLC (notch 2 N-terminal like C): oculopharyngodistal myopathy 3 (OMIM:619473, 2/7)
- SELENON (selenoprotein N): Classic multiminicore myopathy (ORPHA:324604, frequent); rigid spine muscular dystrophy 1 (OMIM:602771)
- PYROXD1 (pyridine nucleotide-disulphide oxidoreductase domain 1): myofibrillar myopathy 8 (OMIM:617258)
- DOK7 (docking protein 7): Fetal akinesia deformation sequence (ORPHA:994, frequent)
- NUP88 (nucleoporin 88): Fetal akinesia deformation sequence (ORPHA:994, frequent)
- TARDBP (TAR DNA binding protein): Frontotemporal dementia with motor neuron disease (ORPHA:275872, frequent)
- POLR3A (RNA polymerase III subunit A): Wiedemann-Rautenstrauch syndrome (OMIM:264090, 3/3)
- CNBP (CCHC-type zinc finger nucleic acid binding protein): myotonic dystrophy type 2 (OMIM:602668, 1/1)
- MYPN (myopalladin): Cap myopathy (ORPHA:171881, occasional)
- FUCA1 (alpha-L-fucosidase 1): fucosidosis (OMIM:230000, 1/1)
- SEMA4D (semaphorin 4D): Primary sclerosing cholangitis (ORPHA:171, occasional)
- JPH1 (junctophilin 1): congenital myopathy 25 (OMIM:620964, 4/4)
- POMT1 (protein O-mannosyltransferase 1): POMT1-related limb-girdle muscular dystrophy R11 (ORPHA:86812, occasional)
- EXOSC9 (exosome component 9): pontocerebellar hypoplasia, type 1D (OMIM:618065, 1/3)
- COL6A3 (collagen type VI alpha 3 chain): Ullrich congenital muscular dystrophy (ORPHA:75840, frequent); Bethlem muscular dystrophy (ORPHA:610, occasional)
- RAPSN (receptor associated protein of the synapse): Fetal akinesia deformation sequence (ORPHA:994, frequent)
- TUBA1A (tubulin alpha 1a): Fetal akinesia deformation sequence (ORPHA:994, frequent)
- TPM2 (tropomyosin 2): Cap myopathy (ORPHA:171881, occasional)
- PGAP1 (post-GPI attachment to proteins inositol deacylase 1): Autosomal recessive spastic paraplegia type 67 (ORPHA:401820, frequent)
- POLG (DNA polymerase gamma, catalytic subunit): progressive external ophthalmoplegia with mitochondrial DNA deletions, autosomal recessive 1 (OMIM:258450); sensory ataxic neuropathy, dysarthria, and ophthalmoparesis (OMIM:607459, 2/7)
- CHCHD10 (coiled-coil-helix-coiled-coil-helix domain containing 10): Frontotemporal dementia with motor neuron disease (ORPHA:275872, frequent)
- SLC52A2 (solute carrier family 52 member 2): Brown-Vialetto-van Laere syndrome 2 (OMIM:614707)
- ADSS1 (adenylosuccinate synthase 1): Adenylosuccinate synthetase-like 1-related distal myopathy (ORPHA:482601, frequent)
- MYH7 (myosin heavy chain 7): Classic multiminicore myopathy (ORPHA:324604, frequent)
- MGME1 (mitochondrial genome maintenance exonuclease 1): Progressive external ophthalmoplegia-myopathy-emaciation syndrome (ORPHA:352447, frequent); mitochondrial DNA depletion syndrome 11 (OMIM:615084, 5/6)
- SQSTM1 (sequestosome 1): Frontotemporal dementia with motor neuron disease (ORPHA:275872, frequent)

Further genes annotated to more specific terms (16):
- ACTA1 (actin alpha 1, skeletal muscle)
- CARS1 (cysteinyl-tRNA synthetase 1)
- DARS2 (aspartyl-tRNA synthetase 2, mitochondrial)
- GMPPB (GDP-mannose pyrophosphorylase B)
- GUK1 (guanylate kinase 1)
- KBTBD13 (kelch repeat and BTB domain containing 13)
- KLHL41 (kelch like family member 41)
- MEGF10 (multiple EGF like domains 10)
- NEB (nebulin)
- PNPLA2 (patatin like domain 2, triacylglycerol lipase)
- PNPLA6 (patatin like domain 6, lysophospholipase)
- PUS1 (pseudouridine synthase 1)
- SCO2 (synthesis of cytochrome C oxidase 2)
- SCYL1 (SCY1 like pseudokinase 1)
- SGCD (sarcoglycan delta)
- SPG11 (SPG11 vesicle trafficking associated, spatacsin)

Identifier: HP:0003700
Synonyms: Diffuse amyotrophy; Diffuse muscle atrophy; Diffuse muscle wasting; Diffuse skeletal muscle wasting; Generalised amyotrophy; Generalised muscle atrophy
Parent terms: is a Skeletal muscle atrophy
Child terms with annotated genes: Generalized limb muscle atrophy (21)
